Organism: Mus musculus
Source: DIANA-TarBase v9

Targets supported by HITS-CLIP (2):
Cdc42se1, Dusp11

microRNA: mmu-miR-5627-5p
